Organism: Macaca mulatta
Source: Gene Ontology annotations
Aspect: molecular function
Evidence codes: IBA biological aspect of ancestor

Genes annotated directly (1):
- HACL2 (2-hydroxyacyl-CoA lyase 2): enables, IBA

GO term: acetolactate synthase activity
Catalysis of the reaction: H+ + 2 pyruvate = (2S)-2-acetolactate + CO2. Can also convert 2-oxobutanoate and pyruvate to (S)-2-ethyl-2-hydroxy-3-oxobutanoate.
Identifier: GO:0003984
Parent terms: is a transketolase or transaldolase activity
